# deoxyribonucleotide biosynthetic process

Organism: Homo sapiens
Source: Gene Ontology annotations
Aspect: biological process
Evidence codes: IBA biological aspect of ancestor; IEA electronic annotation; ISS sequence or structural similarity

The chemical reactions and pathways resulting in the formation of a deoxyribonucleotide, a compound consisting of deoxyribonucleoside (a base linked to a deoxyribose sugar) esterified with a phosphate group at either the 3' or 5'-hydroxyl group of the sugar.

Genes annotated directly (3):
- RRM2B (ribonucleotide reductase regulatory TP53 inducible subunit M2B): involved in, IEA; IBA
- RRM1 (ribonucleotide reductase catalytic subunit M1): involved in, IEA; ISS; IBA
- RRM2 (ribonucleotide reductase regulatory subunit M2): involved in, IEA; ISS; IBA

Identifier: GO:0009263
Synonyms: deoxyribonucleotide anabolism; deoxyribonucleotide biosynthesis; deoxyribonucleotide formation; deoxyribonucleotide synthesis
Parent terms: is a biosynthetic process; is a deoxyribonucleotide metabolic process
